cell secretion variant
Caenorhabditis elegans, WormEnrichr library Phenotype GeneRIF Predicted zscore

Set type: genes predicted for the term from their co-expression with genes already linked to it

Genes (200):
baz-2, hmr-1, asd-1, sdn-1, pqe-1, wnk-1, cdt-1, smk-1, snrp-200, R02D5.1, ceh-58, ani-1, cnt-2, Y82E9BR.17, mbk-2, top-1, cdc-25.2, his-24, lsy-12, C06E1.1, eya-1, T09B4.5, set-16, unc-37, nono-1,
sdc-1, T23C6.4, pcmd-1, taf-3, cdh-4, dpy-22, C05D9.7, cbp-1, zen-4, cya-1, vab-1, R09F10.3, tba-1, C35E7.5, mel-11, inx-2, swsn-6, coh-1, swsn-1, mab-20, ztf-11, dpy-21, lin-15B, igcm-3, zfp-1,
pkn-1, T05H10.4, ubc-3, cdc-14, hcp-6, let-526, src-1, rsp-6, sys-1, epc-1, F31A3.5, hmg-1.2, his-72, mcm-7, chdp-1, phf-10, cam-1, lsy-22, hlh-2, ccr-4, ced-9, mcd-1, nrd-1, adr-1, cdl-1,
icp-1, cls-3, ergo-1, mig-38, F33H2.3, capg-1, ebax-1, hrpr-1, ZK1053.4, spat-3, inx-3, sex-1, F48F7.6, isw-1, cfz-2, emb-5, hil-3, pbrm-1, tol-1, Y46H3C.7, kle-2, gsp-2, ztf-29, htz-1, pqn-65,
dpy-28, F33E2.5, sup-26, pqn-41, E02D9.1, mls-2, hmg-11, mig-14, hrpa-1, gei-4, epg-2, citk-1, skr-21, tam-1, C39B5.2, F44F1.6, xpo-1, epg-7, panl-3, F52D10.2, pola-1, lin-65, daf-19, C52B9.8, ZK484.3,
rbr-2, set-2, unc-71, T24B8.3, alg-2, sur-2, daf-1, die-1, mtm-3, ing-3, sop-2, T26C12.3, ldb-1, ubr-5, rsp-2, swan-1, F54D5.5, cec-8, nrde-3, tres-1, cyk-4, ten-1, arrd-1, C01G6.3, dpy-26,
swsn-4, top-2, spdl-1, C04A11.2, lin-66, let-418, lsy-2, sam-10, dpy-27, jhdm-1, unc-40, chd-7, ham-3, cec-5, elt-1, noca-1, sup-17, rif-1.1, csk-1, bet-1, fbxc-51, chd-3, pig-1, hel-1, egl-27,
swsn-7, smc-3, bath-9, cav-1, F53H1.4, dpff-1, arrd-4, F53B3.5, cht-1, F16B12.6, F12F6.1, attf-2, mep-1, cyb-1, Y82E9BR.1, EEED8.15, sax-3, scc-1, efl-1, bet-2, unc-84, ceh-86, efn-4, ZK154.5, jmjd-2
